CDC14B
Homo sapiens, Enrichr library Phosphatase Substrates from DEPOD

Set type: substrates of a phosphatase
Resource: http://www.koehn.embl.de/depod/

Genes (9):
CDC25A KMT5A TP53 CDH1 MAPK6 CDC25B SKP2 CDC25C SIRT2
